PMC9246917-NIHMS1797224-supplement-Supplementary Tables.pdf-25-ATF2 ATF2
Homo sapiens, Enrichr library Rummagene transcription factors

Study: PMC9246917
Set type: gene sets mined from supplementary tables of open-access papers
Resource: https://rummagene.com/

Genes (20):
- FOXA1 (forkhead box A1)
- MEIS2 (Meis homeobox 2)
- NR0B1 (nuclear receptor subfamily 0 group B member 1)
- YAP1 (Yes1 associated transcriptional regulator)
- TFCP2L1 (transcription factor CP2 like 1)
- RNF8 (ring finger protein 8)
- SOX10 (SRY-box transcription factor 10)
- PLRG1 (pleiotropic regulator 1)
- NR1H4 (nuclear receptor subfamily 1 group H member 4)
- SUFU (SUFU negative regulator of hedgehog signaling)
- CBX6 (chromobox 6)
- TERF2 (telomeric repeat binding factor 2)
- HDAC2 (histone deacetylase 2)
- MECP2 (methyl-CpG binding protein 2)
- HDAC1 (histone deacetylase 1)
- SMARCD3 (SWI/SNF related BAF chromatin remodeling complex subunit D3)
- GTF2A1L (general transcription factor IIA subunit 1 like)
- DMAP1 (DNA methyltransferase 1 associated protein 1)
- ZBTB32 (zinc finger and BTB domain containing 32)
- IKZF1 (IKAROS family zinc finger 1)
